regulation of oxidoreductase activity
Homo sapiens, miEAA, miRPathDB GO Biological process mature

microRNAs (12):
hsa-miR-125a-5p, hsa-miR-126-3p, hsa-miR-138-5p, hsa-miR-143-3p, hsa-miR-196b-5p, hsa-miR-199a-5p, hsa-miR-27a-3p, hsa-miR-495-3p, hsa-miR-625-3p, hsa-miR-892b, hsa-miR-935, hsa-miR-96-5p
